hereditary sensory and autonomic neuropathy type 1
Drosophila melanogaster, Alliance of Genome Resources disease annotations

A hereditary sensory and autonomic neuropathy characterized by slowly progressing, prominent, predominantly distal sensory loss and autonomic disturbances with juvenile or adult onset and autosomal dominant inheritance.

Identifier: DOID:0070162
Synonyms: hereditary sensory and autonomic neuropathy type I; hereditary sensory neuropathy type 1; hereditary sensory neuropathy type I; HSAN1; HSN1
Parent terms: is a hereditary sensory and autonomic neuropathy; is a autosomal dominant disease
Child terms with annotated genes: hereditary sensory and autonomic neuropathy type 1A (1); hereditary sensory neuropathy type 1F (1); hereditary sensory neuropathy type 1D (1); hereditary sensory and autonomic neuropathy type 1C (1)

Associated genes (2):
- lace (lace): implicated, CEA (P{lacW}lace<k05305>|lace<U2>) PMID:30778062; CEA (P{lacW}lace<k05305>|lace<2>) PMID:30778062
- Spt-I (Serine palmitoyltransferase subunit I): implicated, CEA (P{UAS-Spt-I.C129Y.HA}unspecified) PMID:30778062; CEA (P{UAS-Spt-I.C129W.HA}unspecified) PMID:30778062; CEA (P{UAS-Spt-I.V140D.HA}unspecified) PMID:30778062; 4 more

Further genes annotated to more specific terms (1):
atl
